# complete lethality

Organism: Mus musculus (genes given as human orthologs)
Source: Harmonizome dataset MPO Gene-Phenotype Associations
Set type: phenotype
Association: gene-phenotype associations from phenotyping studies of knockout mice
Measurement: association by various assays depending on phenotype

all individuals of a given genotype in a population die before the end of the normal lifespan but time(s) of death are unspecified (Mammalian Phenotype Ontology, MP_0011400)

Genes (18):
- ASXL1 (ASXL transcriptional regulator 1)
- CLP1 (cleavage factor polyribonucleotide kinase subunit 1)
- FBXW7 (F-box and WD repeat domain containing 7)
- GNAO1 (G protein subunit alpha o1)
- IKZF1 (IKAROS family zinc finger 1)
- INSM1 (INSM transcriptional repressor 1)
- ITGB1 (integrin subunit beta 1)
- MECOM (MDS1 and EVI1 complex locus)
- OCA2 (OCA2 melanosomal transmembrane protein)
- PFN1 (profilin 1)
- PICALM (phosphatidylinositol binding clathrin assembly protein)
- PLK3 (polo like kinase 3)
- PRPS1 (phosphoribosyl pyrophosphate synthetase 1)
- RUVBL2 (RuvB like AAA ATPase 2)
- SFPQ (splicing factor proline and glutamine rich)
- TBXT (T-box transcription factor T)
- TCF7L2 (transcription factor 7 like 2)
- VANGL2 (VANGL planar cell polarity protein 2)

Link: http://www.informatics.jax.org/searches/Phat.cgi?id=MP:0011400
